Organism: Homo sapiens
Source: DisGeNET, all sources
Class: Disease or Syndrome

Score 0.3 or more (6):
- CFH (complement factor H)
- ALB (albumin)
- C1QA (complement C1q A chain)
- CFHR1 (complement factor H related 1)
- PON1 (paraoxonase 1)
- TSLP (thymic stromal lymphopoietin)

Score below 0.1, mostly text-mined (4):
CFHR5, C3, KRT5, IGAN1

Disease: Membranoproliferative Glomerulonephritis, Type II
UMLS: C0268743
